SET domain binding
Drosophila melanogaster, Gene Ontology annotations

Binding to a SET domain of a protein. SET domains are named after three Drosophila proteins that contain this domain: Su(var), E(z) and trithorax. SET domains are associated with histone lysine methylation.

Identifier: GO:0070984
Synonyms: SET binding
Parent terms: is a protein domain specific binding
Aspect: molecular function
Evidence codes: IPI physical interaction

Genes annotated directly (1):
- Snr1 (Snf5-related 1): enables, IPI with trx PMID:12482982
